protein-disulfide reductase activity
Xenopus laevis, Gene Ontology annotations

Catalysis of the reaction: a protein with reduced sulfide groups = a protein with oxidized disulfide bonds.

Identifier: GO:0015035
Synonyms: peptide disulfide oxidoreductase activity; peptide disulphide oxidoreductase activity; protein disulfide oxidoreductase activity; protein disulfide-oxidoreductase activity; protein disulphide oxidoreductase activity
Parent terms: is a disulfide oxidoreductase activity; is a catalytic activity, acting on a protein
Child terms with annotated genes: flavin-dependent sulfhydryl oxidase activity (3); protein-disulfide reductase (glutathione) activity (3); protein-disulfide reductase [NAD(P)H] activity (7)
Aspect: molecular function
Evidence codes: IEA electronic annotation; ISS sequence or structural similarity

Genes annotated directly (3):
- chchd4.L (coiled-coil-helix-coiled-coil-helix domain containing 4 L homeolog): enables, IEA; ISS
- chchd4.S (coiled-coil-helix-coiled-coil-helix domain containing 4 S homeolog): enables, IEA; ISS
- dnajc10.S (DnaJ heat shock protein family (Hsp40) member C10 S homeolog): enables, ISS; IEA

Genes annotated directly: enables, IEA (5):
- dnajc10.L (DnaJ heat shock protein family (Hsp40) member C10 L homeolog)
- ero1a.L (endoplasmic reticulum oxidoreductase alpha L homeolog)
- gfer.L (growth factor, augmenter of liver regeneration L homeolog)
- txn2.L (thioredoxin 2 L homeolog)
- txn2.S (thioredoxin 2 S homeolog)

Further genes annotated to more specific terms (11):
nxn.L, nxn.S, nxnl2.L, qsox1.L, qsox2.S, selenot.L, selenot.S, txndc12.L, txndc12.S, txndc17.S, txnrd3.L
